p53mdm2
Homo sapiens, Harmonizome dataset GeneRIF Biological Term Annotations

Set type: biological term
Association: gene-biological term associations from literature-supported statements describing functions of genes
Measurement: association by literature curation

Genes (16):
ARIH2, DDX17, DNAJC7, E2F1, EP300, KAT2B, MDM2, PERP, PIAS3, RPL23, RPS27, SENP3, TAF1, TP53, TSG101, USP7
